# dystrophin-associated glycoprotein complex (GO:0016010)

Organism: Homo sapiens
Source: miEAA, GO Annotations indirect mature

microRNAs (183):
hsa-let-7b-5p, hsa-miR-103a-3p, hsa-miR-106a-3p, hsa-miR-106b-5p, hsa-miR-107, hsa-miR-10a-5p, hsa-miR-10b-3p, hsa-miR-122-5p, hsa-miR-1229-3p, hsa-miR-124-3p, hsa-miR-1277-5p, hsa-miR-1294, hsa-miR-1304-3p, hsa-miR-1305, hsa-miR-130a-3p, hsa-miR-130a-5p, hsa-miR-130b-3p, hsa-miR-140-3p, hsa-miR-142-3p, hsa-miR-145-5p, hsa-miR-146a-5p, hsa-miR-147a, hsa-miR-153-3p, hsa-miR-155-5p, hsa-miR-15a-5p,
hsa-miR-15b-5p, hsa-miR-16-5p, hsa-miR-17-5p, hsa-miR-1825, hsa-miR-186-3p, hsa-miR-18a-3p, hsa-miR-192-5p, hsa-miR-195-5p, hsa-miR-199a-5p, hsa-miR-199b-5p, hsa-miR-19a-5p, hsa-miR-19b-1-5p, hsa-miR-19b-2-5p, hsa-miR-2052, hsa-miR-20a-5p, hsa-miR-20b-5p, hsa-miR-21-5p, hsa-miR-2113, hsa-miR-215-5p, hsa-miR-218-5p, hsa-miR-222-3p, hsa-miR-223-5p, hsa-miR-23a-3p, hsa-miR-23b-3p, hsa-miR-23c,
hsa-miR-24-3p, hsa-miR-25-3p, hsa-miR-2681-5p, hsa-miR-297, hsa-miR-29a-3p, hsa-miR-300, hsa-miR-301a-3p, hsa-miR-301b-3p, hsa-miR-30a-5p, hsa-miR-30b-5p, hsa-miR-31-5p, hsa-miR-3135b, hsa-miR-3152-3p, hsa-miR-3199, hsa-miR-320e, hsa-miR-335-3p, hsa-miR-335-5p, hsa-miR-33a-3p, hsa-miR-33a-5p, hsa-miR-33b-5p, hsa-miR-34a-5p, hsa-miR-3606-3p, hsa-miR-3606-5p, hsa-miR-3617-5p, hsa-miR-3622b-5p,
hsa-miR-3649, hsa-miR-3652, hsa-miR-365a-5p, hsa-miR-365b-5p, hsa-miR-3666, hsa-miR-3671, hsa-miR-3680-3p, hsa-miR-3689d, hsa-miR-377-5p, hsa-miR-381-3p, hsa-miR-3926, hsa-miR-3942-5p, hsa-miR-3973, hsa-miR-409-3p, hsa-miR-423-5p, hsa-miR-424-5p, hsa-miR-4252, hsa-miR-4266, hsa-miR-4295, hsa-miR-4307, hsa-miR-4316, hsa-miR-4430, hsa-miR-4446-5p, hsa-miR-4455, hsa-miR-4477a,
hsa-miR-448, hsa-miR-4480, hsa-miR-4506, hsa-miR-4524a-5p, hsa-miR-4524b-5p, hsa-miR-4537, hsa-miR-454-3p, hsa-miR-455-3p, hsa-miR-4695-3p, hsa-miR-4695-5p, hsa-miR-4698, hsa-miR-4703-5p, hsa-miR-4761-5p, hsa-miR-4779, hsa-miR-497-5p, hsa-miR-5002-5p, hsa-miR-5008-5p, hsa-miR-5010-3p, hsa-miR-5011-5p, hsa-miR-503-5p, hsa-miR-504-3p, hsa-miR-510-3p, hsa-miR-511-3p, hsa-miR-511-5p, hsa-miR-513a-3p,
hsa-miR-513c-3p, hsa-miR-515-5p, hsa-miR-5195-3p, hsa-miR-5197-5p, hsa-miR-519d-3p, hsa-miR-519d-5p, hsa-miR-519e-5p, hsa-miR-520g-3p, hsa-miR-520h, hsa-miR-548ag, hsa-miR-548ai, hsa-miR-548an, hsa-miR-548ba, hsa-miR-548c-3p, hsa-miR-5582-5p, hsa-miR-561-3p, hsa-miR-567, hsa-miR-5680, hsa-miR-5689, hsa-miR-5694, hsa-miR-5695, hsa-miR-570-5p, hsa-miR-574-5p, hsa-miR-590-3p, hsa-miR-604,
hsa-miR-607, hsa-miR-6086, hsa-miR-6089, hsa-miR-6134, hsa-miR-624-3p, hsa-miR-627-3p, hsa-miR-629-5p, hsa-miR-641, hsa-miR-646, hsa-miR-647, hsa-miR-6499-3p, hsa-miR-6516-5p, hsa-miR-6736-3p, hsa-miR-6759-3p, hsa-miR-6762-3p, hsa-miR-6787-3p, hsa-miR-6818-5p, hsa-miR-6830-3p, hsa-miR-6838-5p, hsa-miR-6839-3p, hsa-miR-6849-3p, hsa-miR-6851-5p, hsa-miR-6867-5p, hsa-miR-6880-5p, hsa-miR-6890-3p,
hsa-miR-7847-3p, hsa-miR-7977, hsa-miR-8052, hsa-miR-8062, hsa-miR-8063, hsa-miR-8068, hsa-miR-9-3p, hsa-miR-93-5p
